# cellular response to acetylcholine (GO:1905145)

Organism: Homo sapiens
Source: miEAA, GO Annotations indirect mature

microRNAs (56):
hsa-miR-1-3p, hsa-miR-124-3p, hsa-miR-1277-5p, hsa-miR-135a-5p, hsa-miR-138-5p, hsa-miR-139-5p, hsa-miR-142-3p, hsa-miR-144-5p, hsa-miR-18a-3p, hsa-miR-190a-3p, hsa-miR-200b-3p, hsa-miR-200c-3p, hsa-miR-203a-3p, hsa-miR-21-5p, hsa-miR-218-5p, hsa-miR-30a-5p, hsa-miR-30b-5p, hsa-miR-30c-5p, hsa-miR-30d-5p, hsa-miR-30e-5p, hsa-miR-32-5p, hsa-miR-335-5p, hsa-miR-379-3p, hsa-miR-380-3p, hsa-miR-411-3p,
hsa-miR-423-5p, hsa-miR-4290, hsa-miR-4455, hsa-miR-4495, hsa-miR-452-3p, hsa-miR-4747-3p, hsa-miR-4789-5p, hsa-miR-488-5p, hsa-miR-5007-3p, hsa-miR-5011-5p, hsa-miR-511-3p, hsa-miR-515-5p, hsa-miR-519d-5p, hsa-miR-519e-5p, hsa-miR-5695, hsa-miR-574-5p, hsa-miR-6072, hsa-miR-6083, hsa-miR-625-3p, hsa-miR-642a-5p, hsa-miR-6734-3p, hsa-miR-6752-3p, hsa-miR-6806-5p, hsa-miR-6867-5p, hsa-miR-6886-3p,
hsa-miR-6891-3p, hsa-miR-7106-3p, hsa-miR-7113-3p, hsa-miR-92a-3p, hsa-miR-92b-3p, hsa-miR-938
